GO0007158 neuron cell cell adhesion
Mus musculus, miEAA, miRWalk GO mature

microRNAs (7):
- mmu-miR-136-5p
- mmu-miR-149-5p
- mmu-miR-30e-5p
- mmu-miR-324-3p
- mmu-miR-340-5p
- mmu-miR-758-3p
- mmu-miR-7b-5p
